positive regulation of endothelial cell-matrix adhesion
Gallus gallus, Gene Ontology annotations

Any process that activates or increases the frequency, rate or extent of endothelial cell-matrix adhesion.

Identifier: GO:1904906
Synonyms: up regulation of endothelial cell-matrix adhesion; up-regulation of endothelial cell-matrix adhesion; upregulation of endothelial cell-matrix adhesion
Parent terms: is a positive regulation of cell-matrix adhesion; is a regulation of endothelial cell-matrix adhesion
Regulates: positively regulates endothelial cell-matrix adhesion
Aspect: biological process
Evidence codes: IEA electronic annotation

Genes annotated directly (1):
- RIN2 (Ras and Rab interactor 2): involved in, IEA
